Disease: selective IgG deficiency disease
Species: Rattus norvegicus
Database: Rat Genome Database disease ontology annotations
Description: A dysgammaglobulinemia that is characterized by isolated deficiency of an IgG subclass, normal total IgG levels, and subsequent increased susceptibility to recurrent infections, atopic disease, and autoimmune conditions.
Identifier: DOID:14176
Synonyms: IgG Deficiencies; IgG Deficiency; immunoglobin G subclass deficiency; selective deficiency of IgG; selective IgG Immunodeficiency; selective immunoglobulin G deficiency
Parent terms: is a dysgammaglobulinemia
Evidence codes: ISO sequence orthology

Genes annotated directly (5):
- Cd79a (CD79a molecule): ISO from ClinVar PMID:25741868
- Nfkb1 (nuclear factor kappa B subunit 1): ISO from ClinVar PMID:25741868
- Ifng (interferon gamma): ISO PMID:9042436
- Tert (telomerase reverse transcriptase): ISO from ClinVar PMID:25741868
- Cd19 (CD19 molecule): ISO from ClinVar PMID:25741868
